GO term: equilibrioception
Species: Xenopus tropicalis
Database: Gene Ontology annotations
Description: The series of events required for an organism to receive an orientational stimulus, convert it to a molecular signal, and recognize and characterize the signal. Equilibrioception refers to a combination of processes by which an organism can perceive its orientation with respect to gravity. In animals, stimuli come from labyrinth system of the inner ears, monitoring the direction of motion; visual stimuli, with information on orientation and motion; pressure receptors, which tell the organism which body surfaces are in contact with the ground; and proprioceptive cues, which report which parts of the body are in motion.
Identifier: GO:0050957
Synonyms: sensory perception of orientation with respect to gravity
Parent terms: is a sensory perception; part of neuromuscular process controlling balance
Aspect: biological process
Evidence codes: IBA biological aspect of ancestor; IEA electronic annotation

Genes annotated directly (3):
- impdh2 (IMP (inosine 5'-monophosphate) dehydrogenase 2): involved in, IBA
- pcdh15 (protocadherin-related 15): acts upstream of or within, IEA
- ush1g (Usher syndrome 1G (autosomal recessive)): acts upstream of or within, IEA
